# resistance to chemicals: decreased (GPI-Ly7)

Organism: Candida albicans SC5314
Source: Candida Genome Database phenotype annotations

Genes whose perturbation gives this phenotype (5):
- NCP1 (Ncp1p): null, homozygous diploid, classical genetics PMID:29203491
- CHS7 (Chs7p): null, homozygous diploid, classical genetics PMID:29203491
- ERG6 (sterol 24-C-methyltransferase): null, homozygous diploid, classical genetics PMID:29203491
- LEM3 (Lem3p): null, homozygous diploid, classical genetics PMID:29203491
- CAALFM_C404870CA (uncharacterized protein): null, homozygous diploid, classical genetics PMID:29203491

Parent terms: is a resistance to chemicals: decreased
